microRNA set: positive regulation of nitric-oxide synthase biosynthetic process
Species: Homo sapiens
Database: miEAA, miRPathDB GO Biological process mature

microRNAs (3):
- hsa-miR-145-5p
- hsa-miR-146a-5p
- hsa-miR-223-3p
